Organism: Homo sapiens
Source: Harmonizome dataset GeneRIF Biological Term Annotations
Set type: biological term
Association: gene-biological term associations from literature-supported statements describing functions of genes
Measurement: association by literature curation

Genes (19):
- BMP2 (bone morphogenetic protein 2)
- BMP4 (bone morphogenetic protein 4)
- CALCA (calcitonin related polypeptide alpha)
- CST3 (cystatin C)
- CYP26B1 (cytochrome P450 family 26 subfamily B member 1)
- FGF2 (fibroblast growth factor 2)
- GDF5 (growth differentiation factor 5)
- IL1A (interleukin 1 alpha)
- IL1B (interleukin 1 beta)
- IL6 (interleukin 6)
- LIF (LIF interleukin 6 family cytokine)
- MSX2 (msh homeobox 2)
- NEWENTRY
- OSM (oncostatin M)
- PTGS2 (prostaglandin-endoperoxide synthase 2)
- RUNX2 (RUNX family transcription factor 2)
- SOST (sclerostin)
- TNF (tumor necrosis factor)
- WIF1 (Wnt inhibitory factor 1)

Gene list: calvarial
